Set: Plagiocephaly
Species: Homo sapiens
Database: Harmonizome dataset DisGeNET Gene-Disease Associations
Description: Asymmetric head shape, which is usually a combination of unilateral occipital flattening with ipsilateral frontal prominence, leading to rhomboid cranial shape. (Human Phenotype Ontology, HP_0001357)
Link: https://www.disgenet.org/browser/0/1/0/C0265529
Set type: disease
Association: gene-disease associations curated from genetic association studies
Measurement: genetic association by data aggregation from genome-wide association and other genetic association studies

Genes (73):
ADAR ADNP ARID1B ARID2 BLTP1 BRCA2 CCDC47 CHN1 CHSY1 CNTNAP2 COL11A1 COL11A2 COL25A1 DPYS DYNC1H1 EFNB1 ERF ERMARD FBXO11 FGFR2 FGFR3 FKTN H3-3A HERC2 HRAS
IFIH1 KAT6A KDM5C KIDINS220 KRAS MAFB MBTPS2 MED12 MED13L MYMK NFIX NONO NRAS NRXN1 PCGF2 PGAP2 PGAP3 PIGL PIGO PIGQ PIGV PIGW PIGY PIK3CA PPP2CA
PPP2R1A PPP3CA PRUNE1 RAC1 RNASEH2A RNASEH2B RNASEH2C RYR1 SAMHD1 SET SLC26A2 TBCD TCF12 TCF20 THOC6 TREX1 TUBB3 TWIST1 UBA5 UNC80 WDR35 ZBTB20 ZIC1
